# Nuclear Chromosome Segregation (GO:0098813)

Organism: Homo sapiens
Source: Enrichr library GO Biological Process 2026
Set type: genes annotated to a Gene Ontology biological process
Resource: http://www.geneontology.org/

Genes (19):
- CENPE (centromere protein E)
- CENPF (centromere protein F)
- CENPQ (centromere protein Q)
- GEM (GTP binding protein overexpressed in skeletal muscle)
- INCENP (inner centromere protein)
- KIF22 (kinesin family member 22)
- KIF2B (kinesin family member 2B)
- KIF2C (kinesin family member 2C)
- KLHDC8B (kelch domain containing 8B)
- LATS1 (large tumor suppressor kinase 1)
- MAP1S (microtubule associated protein 1S)
- NDC80 (NDC80 kinetochore complex component)
- SACK1D (scaffolding CK1 anchoring protein D)
- SKA1 (spindle and kinetochore associated complex subunit 1)
- SKA3 (spindle and kinetochore associated complex subunit 3)
- SPICE1 (spindle and centriole associated protein 1)
- TOP2A (DNA topoisomerase II alpha)
- TOP2B (DNA topoisomerase II beta)
- TRAPPC12 (trafficking protein particle complex subunit 12)
